SPON2 (Homo sapiens): relations recorded in curated interaction databases

SPON2 interacts with ATN1 (IntAct) [PMID 32814053]; DCAF6 (BioGRID) [PMID 36688959]; H2BC12L (IntAct/BioGRID) [PMID 30021884]; H2BC18 (IntAct/BioGRID) [PMID 30021884]; H2BC21 (IntAct/BioGRID) [PMID 30021884]; H2BC9 (IntAct/BioGRID) [PMID 30021884]; HDAC1 (HPRD) [PMID 12198165]; KLK6 (IntAct) [PMID 32814053]; KRT31 (IntAct/BioGRID) [PMID 25416956, 32296183]; PLEKHF2 (IntAct/BioGRID) [PMID 32296183]; RIGI (BioGRID) [PMID 32513696]; SMARCA5 (HPRD) [PMID 11532953]; TTF1 (HPRD) [PMID 11532953]; VIRMA (BioGRID) [PMID 29507755].